Organism: Homo sapiens
Source: TargetScanHuman 8.0
Method: default predictions from seed matches in 3' UTRs; a lower score predicts stronger repression

Cumulative weighted context++ score -0.4 or lower (6):
BLOC1S1, LRRC73, MEF2A, SMARCE1, TLE2, TM9SF2

Score from -0.4 to -0.2 (6):
- MYLK2 (myosin light chain kinase 2)
- FBXW2 (F-box and WD repeat domain containing 2)
- MAPT (microtubule associated protein tau)
- PSMD11 (proteasome 26S subunit, non-ATPase 11)
- KATNIP (katanin interacting protein)
- ARFGAP1 (ARF GTPase activating protein 1)

Score weaker than -0.2, or not scored (3):
GBX2, IGF2, SHANK3

microRNA family: miR-615-3p (seed CCGAGCC)
Members: hsa-miR-615-3p UCCGAGCCUGGGUCUCCCUCUU
